# Charcot-Marie-Tooth disease recessive intermediate C

Organism: Danio rerio
Source: Alliance of Genome Resources disease annotations
Evidence codes: IEA electronic annotation

A Charcot-Marie-Tooth disease intermediate type that has material basis in homozygous or compound heterozygous mutation in the PLEKHG5 gene on chromosome 1p36.

Associated genes (2):
- plekhg5a (pleckstrin homology domain containing, family G (with RhoGef domain) member 5a): implicated via orthology, IEA based on PLEKHG5 (Hsa)
- plekhg5b (pleckstrin homology domain containing, family G (with RhoGef domain) member 5b): implicated via orthology, IEA based on PLEKHG5 (Hsa)

Identifier: DOID:0110198
Synonyms: autosomal recessive intermediate Charcot-Marie-Tooth disease type C; CHARCOT-MARIE-TOOTH NEUROPATHY, RECESSIVE INTERMEDIATE C; CMTRIC; RI-CMTC; RI-CMT type C
Parent terms: is a Charcot-Marie-Tooth disease intermediate type; is a autosomal recessive disease
